Demyelinating Diseases
Homo sapiens, Enrichr library DisGeNET

Set type: genes associated with a disease
Resource: https://www.disgenet.org

Genes (84):
- ABCD1 (ATP binding cassette subfamily D member 1)
- ABCG2 (ATP binding cassette subfamily G member 2 (JR blood group))
- ANOS1 (anosmin 1)
- AQP4 (aquaporin 4)
- ATF7IP (activating transcription factor 7 interacting protein)
- C3AR1 (complement C3a receptor 1)
- CBS (cystathionine beta-synthase)
- CCDC6 (coiled-coil domain containing 6)
- CCL5 (C-C motif chemokine ligand 5)
- CCR2 (C-C motif chemokine receptor 2)
- CCR5 (C-C motif chemokine receptor 5)
- CD1D (CD1d molecule)
- CD59 (CD59 molecule (CD59 blood group))
- CNP (2',3'-cyclic nucleotide 3' phosphodiesterase)
- CRYAB (crystallin alpha B)
- CSF2 (colony stimulating factor 2)
- CXCL12 (C-X-C motif chemokine ligand 12)
- CXCR2 (C-X-C motif chemokine receptor 2)
- CXCR4 (C-X-C motif chemokine receptor 4)
- DLL4 (delta like canonical Notch ligand 4)
- EGFR (epidermal growth factor receptor)
- ENTPD1 (ectonucleoside triphosphate diphosphohydrolase 1)
- FGFR1 (fibroblast growth factor receptor 1)
- FIG4 (FIG4 phosphoinositide 5-phosphatase)
- GALC (galactosylceramidase)
- GJC2 (gap junction protein gamma 2)
- HAVCR2 (hepatitis A virus cellular receptor 2)
- HLA-DRB1 (major histocompatibility complex, class II, DR beta 1)
- HOXB4 (homeobox B4)
- HPRT1 (hypoxanthine phosphoribosyltransferase 1)
- ICAM1 (intercellular adhesion molecule 1)
- IFNB1 (interferon beta 1)
- IFNG (interferon gamma)
- IGF1 (insulin like growth factor 1)
- IGFBP2 (insulin like growth factor binding protein 2)
- IL10 (interleukin 10)
- IL11 (interleukin 11)
- IL17B (interleukin 17B)
- IL23A (interleukin 23 subunit alpha)
- IL4 (interleukin 4)
- IRF8 (interferon regulatory factor 8)
- ITGA4 (integrin subunit alpha 4)
- KLK6 (kallikrein related peptidase 6)
- LAMC2 (laminin subunit gamma 2)
- LMNB1 (lamin B1)
- MAD1L1 (mitotic arrest deficient 1 like 1)
- MAP3K5 (mitogen-activated protein kinase kinase kinase 5)
- MAT1A (methionine adenosyltransferase 1A)
- MBP (myelin basic protein)
- MERTK (MER proto-oncogene, tyrosine kinase)
- MOG (myelin oligodendrocyte glycoprotein)
- MPZ (myelin protein zero)
- MRS2 (magnesium transporter MRS2)
- MTR (5-methyltetrahydrofolate-homocysteine methyltransferase)
- MXD1 (MAX dimerization protein 1)
- NDRG1 (N-myc downstream regulated 1)
- NFASC (neurofascin)
- NGF (nerve growth factor)
- NKX2-2 (NK2 homeobox 2)
- NOTCH4 (notch receptor 4)
- NR0B2 (nuclear receptor subfamily 0 group B member 2)
- PDXP (pyridoxal phosphatase)
- PIM3 (Pim-3 proto-oncogene, serine/threonine kinase)
- PLP1 (proteolipid protein 1)
- PML (PML nuclear body scaffold)
- PMP22 (peripheral myelin protein 22)
- PPARD (peroxisome proliferator activated receptor delta)
- PPARG (peroxisome proliferator activated receptor gamma)
- PRDX5 (peroxiredoxin 5)
- PRX (periaxin)
- PTHLH (parathyroid hormone like hormone)
- PTPN6 (protein tyrosine phosphatase non-receptor type 6)
- QKI (QKI, KH domain containing RNA binding)
- S100B (S100 calcium binding protein B)
- SIRT1 (sirtuin 1)
- SOD2 (superoxide dismutase 2)
- SPP1 (secreted phosphoprotein 1)
- TNF (tumor necrosis factor)
- TNFRSF1A (TNF receptor superfamily member 1A)
- TOB1 (transducer of ERBB2, 1)
- TP53 (tumor protein p53)
- TRBV20OR9-2 (T cell receptor beta variable 20/OR9-2 (non-functional))
- TST1 (Tuberculin skin test reactivity, absence of)
- TYROBP (transmembrane immune signaling adaptor TYROBP)
